Gene list: synostosis involving bones of the upper limbs
Species: Homo sapiens
Database: Harmonizome dataset HPO Gene-Disease Associations
Description: An abnormal union between bones or parts of bones of the upper limbs. (Human Phenotype Ontology, HP_0100238)
Link: http://compbio.charite.de/hpoweb/showterm?id=HP:0100238
Set type: phenotype
Association: gene-phenotype associations by mapping disease genes to disease phenotypes
Measurement: association by data aggregation

Genes (77):
A2ML1, ATP7A, B3GALT6, B3GAT3, B4GALT7, BAZ1B, BCOR, BMPR1B, BRAF, CANT1, CHSY1, CLIP2, COL11A2, COL2A1, COLEC11, CYP26B1, DHODH, ELN, ESCO2, EVC, EVC2, FBLN1, FGF10, FGF16, FGF9,
FGFR1, FGFR2, FGFR3, FLNA, FLNB, FNBP4, GDF5, GSC, GTF2I, GTF2IRD1, HDAC8, HOXA11, HOXA13, HOXD13, IHH, KAT6B, KRAS, LIMK1, LRP4, MASP1, NIPBL, NOG, NRAS, PAX3, PIEZO2,
PITX1, POR, PTDSS1, PTPN11, RAD21, RAF1, RBM8A, RECQL4, RFC2, RIT1, ROR2, SALL4, SETBP1, SF3B4, SLCO5A1, SMC1A, SMC3, SMOC1, SOS1, SULF1, TBL2, TBX22, TBX5, TFAP2B, TWIST1,
WNT7A, XYLT1
